Organism: Xenopus laevis
Source: Gene Ontology annotations
Aspect: biological process
Evidence codes: IEA electronic annotation

Genes annotated directly (2):
- ect2.L (epithelial cell transforming 2 L homeolog): acts upstream of or within, IEA
- ect2.S (epithelial cell transforming 2 S homeolog): acts upstream of or within, IEA

GO term: regulation of cytokinesis, actomyosin contractile ring assembly
Any process that modulates the frequency, rate or extent of cytokinesis, actomyosin contractile ring assembly.
Identifier: GO:2000431
Synonyms: regulation of contractile ring assembly
Parent terms: is a regulation of cytokinetic process; is a regulation of cellular component biogenesis; is a regulation of actomyosin structure organization
Regulates: regulates actomyosin contractile ring assembly
